2'-5'-oligoadenylate synthetase family (OAS)
Homo sapiens, HGNC gene groups

In molecular biology, 2'-5'-oligoadenylate synthetase (2-5A synthetase) is an enzyme (EC 2.7.7.84) that reacts to interferon signal. It is an antiviral enzyme that counteracts viral attack by degrading RNAs, both viral and host. The enzyme uses ATP in 2'-specific nucleotidyl transfer reactions to synthesize 2'-5'-oligoadenylates, which activate latent ribonuclease (RNASEL), resulting in degradation of viral RNA and inhibition of virus replication.The C-terminal half of 2'-5'-oligoadenylate synthetase, also referred to as domain 2 of the enzyme, is largely alpha-helical and homologous to a tandem ubiquitin repeat. It carries the region of enzymatic activity between at the extreme C-terminal end. References: PMID:30587119.

Identifier: HGNC group 2093

Members (5):
OAS1 OASL OAS3 OAS2 OASL2P
